16818684-Table2b
Homo sapiens, Harmonizome dataset GeneSigDB Published Gene Signatures

Study: PMID:16818684
Link: http://genesigdb.org/genesigdb/signaturedetail.jsp?signatureId=16818684-Table2b
Set type: PubMedID
Association: gene-PubMedID associations by PubMedID of publication reporting gene signature
Measurement: association by data aggregation

Genes (174):
ABCB8, ADGRL1, AKAP10, APOC1, APOH, ARMC7, ATG13, ATP5MG, BAZ2B, BCAS3, C19orf25, CDKN1B, CFAP68, CLASP2, CLPP, CNNM3, CNNM4, CNTFR, COG7, COMMD5, COX5B, COX6C, CR1, CR1L, CREB3L2,
CSGALNACT1, CYCS, CYP3A7, DCAF12, DCAF15, DCTPP1, DECR2, DGAT2, DHX29, DMAC2, DNAJC30, DPM3, DUSP14, DVL3, E2F3, EBF1, EDC4, EFEMP1, EIF4EBP2, ENC1, ENTREP3, FAM193B, FAR1, FBN2, FBRS,
FBXO22, FOS, FSD1L, FXN, GDF15, GEMIN4, GLCCI1, GLDC, GLIPR1, GLTP, GMPR2, GNPAT, GRK6, GSTZ1, H2BC5, HDHD3, HECTD1, HJURP, ING3, INPP4A, INSR, IPO4, ITFG1, IVD, KCNAB2,
KDELR3, KIF1B, KIF22, KLHL27, KRT14, LAS1L, LFNG, LGMN, LRP11, LRRC61, LRRFIP1, LRRIQ3, LUC7L2, MDC1, MFN1, MLXIP, MOCS3, MOSPD2, MOXD1, MRPL19, MRPL28, MTARC1, MTHFR, MTREX, MYORG,
NAA40, NACC2, NDUFC1, NDUFV2, PABPN1, PAFAH1B3, PBX1, PDE2A, PDHA1, PGD, PIM1, PLSCR3, POLB, POLE4, POR, PPP1R26, PPP2R5B, PRKCB, PSRC1, PTDSS2, PTPRN2, PUF60, RARRES2, RASSF5, RGS14,
RHOBTB1, RHOH, RNASET2, RNF113A, RNF32-DT, RNPS1, RPRD2, SEC13, SEC24C, SETMAR, SFXN2, SGSM3, SH3RF1, SHMT2, SLC25A5, SLC35A5, SLC7A2, SMAP2, SMARCA4, SMURF2, SNAP29, SNAP47, SNTA1, SOX10, SPATS2L,
STAP2, TAF6, TAMM41, TAOK2, TBC1D10B, TBC1D7, TCN2, TGFA, TMEM63A, TRIM11, UBE2G2, UFL1, UNC119, UNKL, UPF3A, URB1-DT, VPS72, WDR26, YPEL4, ZBTB9, ZMYM3, ZMYND8, ZNF347, ZNF384
